# regulation of membrane lipid distribution

Organism: Rattus norvegicus
Source: Gene Ontology annotations
Aspect: biological process
Evidence codes: IBA biological aspect of ancestor; IEA electronic annotation; ISO sequence orthology; ISS sequence or structural similarity

Any process that modulates the proportions or spatial arrangement of lipids in a cellular membrane.

Genes annotated directly (5):
- Triap1 (TP53 regulated inhibitor of apoptosis 1): involved in, IEA; ISO
- Gba2 (glucosylceramidase beta 2): involved in, ISS; ISO
- Tlcd2 (TLC domain containing 2): involved in, IBA; IEA; ISO
- Atp11a (ATPase phospholipid transporting 11A): involved in, IEA; ISO
- Tlcd1 (TLC domain containing 1): involved in, IBA; IEA; ISO

Further genes annotated to more specific terms (74):
- Abca1 (ATP binding cassette subfamily A member 1)
- Abca12 (ATP binding cassette subfamily A member 12)
- Abca2 (ATP binding cassette subfamily A member 2)
- Abca3 (ATP binding cassette subfamily A member 3)
- Abca4 (ATP binding cassette subfamily A member 4)
- Abca7 (ATP binding cassette subfamily A member 7)
- Abcb1a (ATP binding cassette subfamily B member 1A)
- Abcb1b (ATP-binding cassette, sub-family B member 1B)
- Abcb4 (ATP binding cassette subfamily B member 4)
- Abcc1 (ATP binding cassette subfamily C member 1)
- Abcg1 (ATP binding cassette subfamily G member 1)
- Ano3 (anoctamin 3)
- Ano4 (anoctamin 4)
- Ano5 (anoctamin 5)
- Ano6 (anoctamin 6)
- Ano7 (anoctamin 7)
- Ano9 (anoctamin 9)
- Arv1 (ARV1 fatty acid homeostasis modulator)
- Atg9a (autophagy related 9A)
- Atg9b (autophagy related 9B)
- Atp10a (ATPase phospholipid transporting 10A (putative))
- Atp10b (ATPase phospholipid transporting 10B)
- Atp10d (ATPase phospholipid transporting 10D (putative))
- Atp11b (ATPase phospholipid transporting 11B (putative))
- Atp11c (ATPase phospholipid transporting 11C)
- Atp8a1 (ATPase phospholipid transporting 8A1)
- Atp8a2 (ATPase phospholipid transporting 8A2)
- Atp8b1 (ATPase phospholipid transporting 8B1)
- Atp8b2 (ATPase phospholipid transporting 8B2)
- Atp8b3 (ATPase phospholipid transporting 8B3)
- Atp8b4 (ATPase phospholipid transporting 8B4 (putative))
- Atp8b5 (ATPase, class I, type 8B, member 5)
- Atp9a (ATPase phospholipid transporting 9A)
- Atp9b (ATPase phospholipid transporting 9B)
- Cdc50a (cell division cycle 50 P4-ATPase accessory subunit A)
- Cdc50b (cell division cycle 50 P4-ATPase accessory subunit B)
- Clptm1l (CLPTM1-like)
- Faslg (Fas ligand)
- Kcnn4 (potassium calcium-activated channel subfamily N member 4)
- Mfsd2a (MFSD2 lysolipid transporter A, lysophospholipid)
- P2rx7 (purinergic receptor P2X 7)
- Pctp (phosphatidylcholine transfer protein)
- Pitpna (phosphatidylinositol transfer protein, alpha)
- Pitpnb (phosphatidylinositol transfer protein, beta)
- Pitpnm1 (phosphatidylinositol transfer protein, membrane-associated 1)
- Pitpnm2 (phosphatidylinositol transfer protein, membrane-associated 2)
- Plscr1 (phospholipid scramblase 1)
- Plscr1l1 (phospholipid scramblase 1 like 1)
- Plscr2 (phospholipid scramblase 2)
- Plscr3 (phospholipid scramblase 3)
- Plscr4 (phospholipid scramblase 4)
- Plscr5 (phospholipid scramblase family, member 5)
- Pltp (phospholipid transfer protein)
- Ptch1 (patched 1)
- Rft1 (RFT1 glycolipid translocator homolog)
- Serinc2 (serine incorporator 2)
- Serinc3 (serine incorporator 3)
- Serinc5 (serine incorporator 5)
- Slc4a1 (solute carrier family 4 member 1 (Diego blood group))
- Slc66a2 (solute carrier family 66 member 2)
- Stxbp1 (syntaxin binding protein 1)
- Syt1 (synaptotagmin 1)
- Tmem30c (transmembrane protein 30C)
- Tmem41b (transmembrane protein 41B)
- Tmem63b (transmembrane protein 63B)
- Trpc5 (transient receptor potential cation channel, subfamily C, member 5)
- Vdac2 (voltage-dependent anion channel 2)
- Vmp1 (vacuole membrane protein 1)
- Xkr4 (XK related 4)
- Xkr6 (XK related 6)
- Xkr7 (XK related 7)
- Xkr8 (XK related 8)
- Xkr9 (XK related 9)
- Xrcc4 (X-ray repair cross complementing 4)

Identifier: GO:0097035
Parent terms: is a membrane organization; is a regulation of biological quality
Child terms with annotated genes: lipid translocation (72); regulation of phospholipid translocation (6); regulation of plasma membrane sterol distribution (1)
